Organism: Mus musculus
Source: Gene Ontology annotations
Aspect: molecular function
Evidence codes: IEA electronic annotation; ISO sequence orthology

Genes annotated directly (2):
- S100a7a (S100 calcium binding protein A7A): enables, ISO
- Slc39a4: enables, IEA; ISO

GO term: zinc ion sequestering activity
Binding to a zinc ion to prevent it from interacting with other partners or to inhibit its localization to the area of the cell or complex where it is active.
Identifier: GO:0140486
Parent terms: is a metal ion sequestering activity
